# GOBP_MESENCHYME_DEVELOPMENT

Organism: Homo sapiens
Source: MSigDB 2026.2.Hs, GO biological process

mesenchyme development

Members (265):
SPSB3, NCAM1, GATA5, TWIST1, TIAM1, FRZB, AGT, PTK2, WNT4, PITX2, SMAD7, SFRP1, MTOR, GATA3, OLFM1, STAT1, CYP26C1, TCF7L2, SEMA3C, SOX9, MIR130A, CRB2, FOXA1, KAT8, ACTG2,
SOX8, MIR144, MIR21, SLC39A6, ZIC3, MIR302B, QKI, NCLN, NOTCH4, ACTA2, GREM1, DCHS1, NRG1, PDPN, MIR326, MCRIP1, SIX4, NOLC1, MIR221, SDHAF2, ZFP64, WNT8A, FUZ, LRG1, SDCBP,
AXIN2, TGFBR1, LRP6, NOTCH1, EPHA3, HEYL, LEF1, GSC, DDX17, FN1, MAD2L2, DAND5, HAS2, CRELD1, JAG1, FOXD1, BAMBI, TGFB3, SMAD2, MEF2C, FOLR1, ALX1, ADAMTS5, SEMA3D, MDK,
SNAI1, RANBP3L, MEOX1, TAF10, RGCC, MIR342, SHH, ACTC1, SOX10, MDM4, KDM1A, COL1A1, CHRD, KLHL12, ADAM8, TGFB1, SPRED3, EFNA1, HNRNPAB, ACVR1, DSG2, APLF, NRP2, USF3, MIR573,
MIR372, TBX5, WNT5A, RADIL, APC, OSR1, BMPR1A, IL6, MARK1, TBX20, WWTR1, SMAD3, WT1, MIR222, SIX2, TGFB1I1, DAB2, ARB2A, FBXO11, IL17RD, AMELX, SEMA3A, MIR149, PHOX2B, EPHA4,
TGFBR2, BCL9L, MIR19B1, MIR590, S100A4, SLC39A10, FOXC1, ADIPOR1, PPP2CA, ROCK1, KBTBD8, GCNT2, BMPR2, SOX4, SACK1D, PHACTR4, PEF1, AKNA, BMP2, SPRY2, TGFBR3, NRP1, FOXM1, MYC, ROBO1,
EMP2, MIR519D, BMP4, EOMES, IGF1, ROCK2, SPRY1, PTEN, NOMO1, MIR142, ENG, EPB41L5, SMO, ROBO2, DKK1, APLNR, SPRED2, MIR204, MIR19A, TASOR, NRTN, FGF8, CUL1, RBPJ, GSK3B,
TCOF1, NODAL, FBXL17, VEGFA, TAPT1, FGFR1, MIR379, HAND2, GFAP, HEY1, SMAD4, LOXL3, OVOL2, HTR2B, TBX3, NOMO3, IL1B, OTUD5, ELL3, HPN, GDNF, SNAI2, MESP1, TRIM28, FOXF2,
CDH2, NOG, CTNNB1, CDC42, ACVRL1, PKD2, FOXA2, BASP1, HGF, NOS3, MSX1, RBM24, EDN1, TGFB2, VASN, TGFBR3L, DDX5, GLIPR2, TBX2, HMGA2, WNT11, MIR18A, MIR29B1, POLR1B, RBX1,
CITED2, ERBB4, HIF1A, FGFR2, EZH2, PAX2, SPRED1, FOXF1, PRICKLE1, SP6, ZNF703, LOXL2, PDCD4, FERMT2, SKP1, LDLRAD4, TBX1, ZNF750, HEY2, SIX1, ISL1, MIR202, FGF12, TEAD2, TCF21,
BMP7, NKX2-1, CUL7, CORO1C, EDNRA, FOXH1, SFRP2, BMP5, PDCD6, DLG5, GATA4, SEMA3F, MIR145, ACTA1, DAB2IP

Exact source: GO:0060485
